intermembrane sterol transfer
Schizosaccharomyces pombe, Gene Ontology annotations

The transport of sterols between membranes in which a sterol molecule is transported through an aqueous phase from the outer leaflet of a donor membrane to the outer leaflet of an acceptor membrane. This process does not require metabolic energy and can be either spontaneous or mediated by lipid transfer proteins (LTPs).

Identifier: GO:0120011
Parent terms: is a sterol transport; is a intermembrane lipid transfer
Aspect: biological process
Evidence codes: EXP inferred from experiment; IC inferred by curator; IEA electronic annotation; ISS sequence or structural similarity

Genes annotated directly (2):
- ltc2 (BAR and PH domain-containing protein): involved in, ISS
- ltc1 (sterol transfer protein Ltc1): involved in, EXP PMID:32320462

Genes annotated directly: involved in, IC; IEA (6):
- osh2 (sterol transfer protein Osh2)
- osh3 (sterol transfer protein Osh3)
- osh41 (oxysterol binding protein)
- osh42 (oxysterol binding protein)
- osh6 (oxysterol binding protein)
- oss1 (oxysterol binding protein)
